Organism: Homo sapiens
Source: Gene Ontology annotations
Aspect: cellular component
Evidence codes: IBA biological aspect of ancestor; IEA electronic annotation; ISS sequence or structural similarity

Genes annotated directly (4):
- CD40: part of, ISS; IBA; IEA
- CHUK (component of inhibitor of nuclear factor kappa B kinase complex): part of, ISS
- DIABLO (diablo IAP-binding mitochondrial protein): part of, ISS
- IKBKB (inhibitor of nuclear factor kappa B kinase subunit beta): part of, ISS

Genes annotated directly: part of, ISS; IEA (7):
- HTRA2 (HtrA serine peptidase 2)
- BIRC2 (baculoviral IAP repeat containing 2)
- TRAF5
- TRAF3
- TRAF2
- TRAF6
- RNF31 (ring finger protein 31)

GO term: CD40 receptor complex
A protein complex that contains at least CD40 (a cell surface receptor of the tumour necrosis factor receptor (TNFR) superfamily), and other signaling molecules.
Identifier: GO:0035631
Parent terms: is a plasma membrane signaling receptor complex
